spermatogenic failure 9
Homo sapiens, GenCC gene-disease validity submissions

Identifier: MONDO:0013505

Genes (1):
- DPY19L2 (dpy-19 like 2): strong (autosomal recessive, Ambry Genetics); strong (autosomal recessive, Labcorp Genetics (formerly Invitae)) PMID:17008355 PMID:21397063; strong (autosomal recessive, PanelApp Australia) PMID:21397063 PMID:22653751
